Gene set: stem cell population maintenance (GO:0019827)
Species: Drosophila melanogaster
Database: FlyEnrichr library GO Biological Process GeneRIF
Set type: genes linked to the term through PubMed papers that mention both

Genes (9):
- apt (apontic)
- cad (caudal)
- Cul5 (Cullin 5)
- dpp (decapentaplegic)
- hh (hedgehog)
- Pvr (PDGF- and VEGF-receptor related)
- Rel (Relish)
- sd (scalloped)
- Stat92E (Signal-transducer and activator of transcription protein at 92E)
